Organism: Arabidopsis thaliana
Source: Gene Ontology annotations
Aspect: molecular function
Evidence codes: IBA biological aspect of ancestor; IDA direct assay; IEA electronic annotation

Genes annotated directly (1):
- AT5G19150 (pfkB-like carbohydrate kinase family protein): enables, IDA PMID:24599492; IEA; IBA

GO term: ATP-dependent NAD(P)H-hydrate dehydratase activity
Catalysis of the reaction: (6S)-6beta-hydroxy-1,4,5,6-tetrahydronicotinamide adenine dinucleotide + ATP = ADP + H+ + NAD(P)H + phosphate.
Identifier: GO:0047453
Synonyms: ATP-dependent H(4)NAD(P)OH dehydratase activity; ATP-dependent H4NAD(P)OH dehydratase activity
Parent terms: is a hydro-lyase activity
